Organism: Danio rerio
Source: Gene Ontology annotations
Aspect: molecular function
Evidence codes: IBA biological aspect of ancestor; IEA electronic annotation; ISS sequence or structural similarity

Genes annotated directly (1):
- b4galt5: enables, IEA; ISS; IBA

GO term: UDP-galactose:glucosylceramide beta-1,4-galactosyltransferase activity
Catalysis of the reaction: a beta-D-glucosyl-(1<->1')-N-acylsphing-4-enine + UDP-alpha-D-galactose = a beta-D-Gal-(1->4)-beta-D-Glc-(1<->1)-Cer(d18:1(4E)) + H+ + UDP.
Identifier: GO:0008489
Synonyms: LacCer synthase activity; lactosylceramide synthase activity; UDP-galactose glucosylceramide beta-1,4-galactosyltransferase activity
Parent terms: is a UDP-galactosyltransferase activity
